Organism: Caenorhabditis elegans
Source: WormBase phenotype annotations

Genes whose perturbation gives this phenotype (3):
- vit-4 (Vitellogenin-4): (RNAi) WBPaper00053407
- vit-5 (Vitellogenin-5): (RNAi) WBPaper00053407
- vit-3 (Vitellogenin-3): (RNAi) WBPaper00053407

Phenotype: embryonic pigmentation variant
Embryos exhibit variations in the accumulation or expression of biochromes or any other substances that alter its transparency/translucency compared to control animals .
Identifier: WBPhenotype:0000970
Parent terms: is a developmental pigmentation variant
